SRC
Homo sapiens, Harmonizome dataset KEA Substrates of Kinases

SRC proto-oncogene, non-receptor tyrosine kinase. This gene is highly similar to the v-src gene of Rous sarcoma virus. This proto-oncogene may play a role in the regulation of embryonic development and cell growth. The protein encoded by this gene is a tyrosine-protein kinase whose activity can be inhibited by phosphorylation by c-SRC kinase. Mutations in this gene could be involved in the malignant progression of colon cancer. Two transcript variants encoding the same protein have been found for this gene. [provided by RefSeq, Jul 2008] (NCBI Entrez Gene Database, 6714)

Link: http://www.ncbi.nlm.nih.gov/gene/6714
Set type: kinase
Association: substrate-kinase associations from low-throughput or high-throughput phosphoproteomics data
Measurement: association by data aggregation

Genes (282):
YWHAZ, GRB2, GRIN2A, BMX, MDM2, ARHGAP17, DAB1, TGFBR2, KHDRBS3, CEACAM1, TKT, DOK1, STAT1, CACNA1C, CDC42, RPS6KA3, FLT4, HINT1, CLTC, LCK, TRIP6, PDPK1, PRKCE, CD79A, EGFR,
EFS, PLEKHG2, FYN, CBL, DLG4, TRIP10, PAG1, ARHGAP5, PTEN, RACK1, CDKN1B, PDCD6IP, PTPN6, NR1I2, SF3B2, ARHGAP35, SH3PXD2A, GNAT1, GJA1, JUP, RET, WASF1, GTF2I, GRIK2, VAV1,
SRCIN1, SPRY2, KIT, CTNNB1, EMB, ATP2B4, G3BP1, SRRT, AR, SFPQ, TNS3, TLR3, MYLK, AKT1, VAV2, INPPL1, CHN2, CTNND1, CDK4, IKBKB, TRPV4, AKAP8, PTPA, MMP14, NCKIPSD,
SYNJ2, FCRL3, NOS3, PXN, RGS16, RPS6KB1, PRKD1, PIP5K1C, PAK2, L1CAM, CBLB, MEGF10, STAT5B, HCRTR1, ZAP70, PRKCI, FLOT1, CAV1, EZR, ARRB1, STAT3, RXRA, ABLIM1, VCL, CD46,
SYK, SNCA, TIAM1, PLCG1, ERBB2, PTK2B, HLA-A, CAV2, RPS6KB2, UNC5C, CDH5, ARHGDIA, UGT2B7, ATXN2L, EPHB2, G6PD, STAT5A, CNN3, CDK1, FIP1L1, ARHGEF4, CDH2, SRC, BCAR1, DOK2,
ADAM15, BTK, PLCG2, MUSK, ENO1, TXK, RAF1, SHC3, SH3GLB1, HLA-B, MAP1B, ANXA1, FBXO5, NECTIN2, EFNB1, GSN, TERT, ROCK2, MET, ABL1, LMTK1, ARAP3, PRKCZ, NDFIP2, MAPT,
AP2B1, CTTN, PFN1, ZC3H4, FUBP1, FHIT, ANXA2, ITGB3, VAV3, HSP90AB1, AFDN, HNF4A, KCNJ1, PIK3R1, MUC1, RAPGEF1, EMD, NGEF, ARHGAP12, NTRK1, WWOX, JAK2, KDR, NOS2, TFG,
AFAP1, NPHP1, GABRG2, CELF2, PDK1, CDCP1, GLRB, KCNB1, CYP19A1, LCT, BDKRB2, LYN, SH3GL1, DBNL, CNN2, STAP2, AXL, SH3PXD2B, BCLAF1, GAST, CD33, ADAM12, RHBG, DVL2, SORBS1,
DAG1, GUCY1B1, CORO7, FNBP1, PRDX1, GRK2, LRP1, SLC25A4, PPP2CA, PELP1, KHSRP, PKD1, MED28, GRIN1, ARAF, HCN4, TRIP4, KRT19, GAB1, MYH9, ARHGDIB, RRAS, VIL1, DGKA, TRPV1,
GRB10, CSF2RB, APP, NFKBIA, PGR, IGF1R, ITGB7, AIP, DDR2, HCN2, AGTR1, RAC1, ASAP1, GLRA1, GABRA1, THRA, KCNA3, MPZL1, GIT1, ESR1, OCLN, EWSR1, CASP8, RASGRF1, NOXA1,
GAB2, CFL1, SHC1, ACTN1, CBLC, SDC2, SF1, PTPRA, THRAP3, RBM10, MTSS1, DNM1, SPTAN1, NAPG, PLD2, PRKCD, SH3BP2, PROM1, HNRNPK, GRIN2B, AFAP1L2, PTK2, PLSCR1, CHRNA7, CHUK,
RHOU, DAPP1, TGM2, KCNJ3, FER, SPTBN2, GAPDH
